GO term: retinoic acid metabolic process
Species: Xenopus laevis
Database: Gene Ontology annotations
Description: The chemical reactions and pathways involving retinoic acid, one of the three components that makes up vitamin A.
Identifier: GO:0042573
Synonyms: retinoic acid metabolism; vitamin A1 acid metabolic process; vitamin A1 acid metabolism
Parent terms: is a retinoid metabolic process; is a monocarboxylic acid metabolic process; is a hormone metabolic process
Child terms with annotated genes: retinoic acid biosynthetic process (5); retinoic acid catabolic process (2)
Aspect: biological process
Evidence codes: ISS sequence or structural similarity

Genes annotated directly (1):
- cyp26a1.S (cytochrome P450 family 26 subfamily A member 1 S homeolog): acts upstream of or within, ISS

Further genes annotated to more specific terms (6):
- aldh1a2.L (aldehyde dehydrogenase 1 family member A2 L homeolog)
- aldh1a3.L (aldehyde dehydrogenase 1 family member A3 L homeolog)
- aldh1a3.S (aldehyde dehydrogenase 1 family member A3 S homeolog)
- cyp26a1.L (cytochrome P450 family 26 subfamily A member 1 L homeolog)
- rbp1.L (retinol binding protein 1 L homeolog)
- rbp1.S (retinol binding protein 1 S homeolog)
